GO term: hydrolase activity, hydrolyzing O-glycosyl compounds
Species: Candida tropicalis MYA-3404
Database: Gene Ontology annotations
Description: Catalysis of the hydrolysis of any O-glycosyl bond.
Identifier: GO:0004553
Synonyms: O-glucosyl hydrolase activity
Parent terms: is a hydrolase activity, acting on glycosyl bonds
Child terms with annotated genes: beta-fructofuranosidase activity (1); chitinase activity (2); mannosidase activity (6); glucosidase activity (11); trehalase activity (2); hexosaminidase activity (1); beta-glucanase activity (2)
Aspect: molecular function
Evidence codes: IEA electronic annotation

Genes annotated directly: enables, IEA (28):
AMS1 BGL2 CHT1 CHT2 CHT3 CHT4 CRH11 CRH12 CTRG_00031 CTRG_00162 CTRG_00832 CTRG_02132 CTRG_04304 CTRG_04659 CTRG_05924 CTRG_05925 CTRG_06142 EXG2 GCA2 GLC3 HEX1 MP65 NGS1 ROT2 SGA1
SPR1 UTR2 XOG1

Further genes annotated to more specific terms (15):
ACF2, ATC1, CTRG_00464, CTRG_01440, CTRG_06099, CWH41, DCW1, DFG5, ENG1, GDB1, KRE6, MAL2, MNS1, NTH1, SUN41
